# glycine decarboxylation via glycine cleavage system

Organism: Aspergillus nidulans FGSC A4
Source: Gene Ontology annotations
Aspect: biological process
Evidence codes: IBA biological aspect of ancestor; IEA electronic annotation

The chemical reactions and pathways resulting in the breakdown of glycine by oxidative cleavage to carbon dioxide, ammonia, and a methylene group, mediated by enzymes of the glycine cleavage complex.

Genes annotated directly (3):
- ANIA_01074 (glycine decarboxylase subunit H): involved in, IBA; IEA
- ANIA_10901 (glycine decarboxylase subunit P): involved in, IBA
- ANIA_01198 (glycine decarboxylase subunit T): involved in, IBA

Identifier: GO:0019464
Parent terms: is a glycine catabolic process
